# mucoepidermoid

Organism: Homo sapiens
Source: Harmonizome dataset GeneRIF Biological Term Annotations
Set type: biological term
Association: gene-biological term associations from literature-supported statements describing functions of genes
Measurement: association by literature curation

Genes (36):
ABCB1, ABCC1, ANGPT1, ANGPT2, CDH1, CDH3, CDKN1B, CDKN2A, CLDN3, CLDN7, CREB3, CRTC1, CRTC3, CTNNAL1, CTNNB1, DICER1, EGFR, ENG, ERBB2, FGF2, GSK3B, HMGA2, MAML2, MAPK1, MAPK3,
MCM3, MDM2, MMP7, MUC1, MUC19, MUC4, SLC2A1, TGFB1, TP53, TP63, VEGFA
